Chromosome 8
Sus scrofa, miEAA, miRBase Chromosomes mature

microRNAs (10):
ssc-miR-9843-3p, ssc-miR-218-5p, ssc-miR-9846-3p, ssc-miR-10389, ssc-miR-574-5p, ssc-miR-95, ssc-miR-574-3p, ssc-miR-218-3p, ssc-miR-9792-5p, ssc-miR-9840-3p
